Organism: Danio rerio
Source: ZFIN single-gene phenotypes, by affected structure or process
Aspect: biological process

Genes whose perturbation gives this phenotype (4):
- lamb1a (laminin subunit beta 1a): (disrupted) lamb1a<tg210/tg210> ZDB-PUB-100625-14; (disrupted) WT + MO1-lamb1a ZDB-PUB-100625-14
- lamc1 (laminin subunit gamma 1): (disrupted) lamc1<ti263a/ti263a> ZDB-PUB-100625-14
- mibp2 (muscle-specific beta 1 integrin binding protein 2): (disrupted) WT + MO1-mibp2 + MO2-mibp2 ZDB-PUB-100625-14; (disrupted) WT + MO1-mibp2 ZDB-PUB-100625-14; (disrupted) WT + MO2-mibp2 ZDB-PUB-100625-14
- pomgnt2 (protein O-linked mannose N-acetylglucosaminyltransferase 2 (beta 1,4-)): (disrupted) WT + MO1-pomgnt2 ZDB-PUB-120927-4

Further genes annotated to more specific terms (107):
scn5lab, col22a1, lrpprc, fapz, tur, atoh8, marcksa, ret, pbx4, myo18b, shk, popdc2, ndrg4, qkia, elk, inpp5ka, cald1b, mbz, sky, slc4a1a, tbx20, artnb, fub, dmd, mah,
sne, npr3, nr2f1a, boc, erbb2, tm4sf5, pax3b, unm_tm271b, gjd6, hmgcra, atp1a1a.1, msc, buf, cmlc1, hem, selenon, unm_tj254, smyd2a, hand2, tmem88a, isl1a, hspg2, cxcr4a, mef2ca, mymk,
gja3, scn12aa, tnnc1a, ttn.2, gli2a, slp, unm_tg248c, lnc.lemp, edn1, ctcf, nphs1, myog, ddl, tln1, si:ch211-185a18.2, wif1, tcf21, f11r.1, ctr9, washc4, bue, rnf2, dld, smyd1b, mstnb,
unm_tb222c, sil1, pdlim7, myod1, megf10, mef2cb, smo, dus, unm_tu254, robo1, dvl2, npas4l, cert1a, unm_tt254b, shha, gata6, nfixa, ppargc1a, dag1, gfra3, hnf1ba, wwtr1, unm_te252, flncb, nup210,
slw, itga7, fzd7a, rbx1, nkx2.7, smad4a, lama2

Phenotype: muscle tissue development
The progression of muscle tissue over time, from its initial formation to its mature state. Muscle tissue is a contractile tissue made up of actin and myosin fibers.
Identifier: GO:0060537
Parent terms: is a tissue development; is a animal gross anatomical part developmental process
Child terms with annotated genes: striated muscle tissue development (108); smooth muscle tissue development (1)
